# RELB (RELB proto-oncogene, NF-kB subunit)

Organism: Homo sapiens
Source: ChIP-Atlas target genes
Method: ChIP-seq peaks within 1 kb of the transcription start site, averaged over public experiments; at most 1,000 genes are listed

Genes ranked by mean peak score (1000):
MTRNR2L8, TNFAIP3, MTRNR2L2, BIRC3, NFKBIA, CYLD, MITD1, DENND4A, TRAPPC3, HYAL2, NFKB2, SMG1, PPP1R13L, DGAT2, POLR1G, IFIH1, GCA, SPPL2A, TMEM50A, NOLC1, RRAS, CDIPT, NOTCH2NLC, IL7, SNX15,
MAP3K11, RAB5IF, HNF1B, SIRT2, NFKBIB, ATP2C1, NOTCH2, INO80C, WAC, PNRC1, PGPEP1, FAM53C, CDC25C, ZBBX, TAP1, PSMB9, WRAP53, TP53, LRPPRC, PPWD1, CENPK, NCF2, MIDEAS, FAM151A, PARP8,
PEA15, TAPBP, DST, BEND6, NOTCH2NLA, FAAP20, ZNRD2, RNF187, IL32, SMG9, GCDH, PILRA, STXBP3, PLEKHG6, MYL5, ATP5ME, SFSWAP, NUP153, NOTCH2NLB, RFX5, RFFL, FCHSD2, DOCK10, BACC1, CD74,
GPBP1, RBM48, PEX1, RBX1, EDC4, IL4I1, KLHL5, ARL14EP, STK35, MMP9, DDR2, NFKBIZ, PILRB, CCL5, STARD10, GPR137, POC1B-GALNT4, AHCYL2, PIEZO2, YJU2, TPRA1, RNF207, H4C9, RMP64, ATXN7L2,
NMNAT1, LZIC, TJP2, STAT1, ZNF830, CCT6B, TRIP4, PGAM5, ARHGAP31, NBN, PNISR, COPS7B, SGPP2, USP49, IRF2, RBPJ, PPID, JAGN1, NFAM1, GABPB1, PAXBP1, ZNF668, ZNF408, ARHGAP1, NINJ1,
GEM, NGDN, PIGL, ACOT7, GHRL, QRICH1, NFKB1, BAD, TNIP1, LAMP1, ZNF646, RGPD2, RGPD1, SFR1, NOB1, PPIF, SENP1, PFKM, EIF2D, IRF7, SREK1IP1, CWC27, TMEM69, RASSF2, KDM2A,
GET3, MED18, ITSN2, H4C11, NAGPA, SUPT7L, SLC4A1AP, CENPM, UTP18, MBTD1, TRADD, RGS1, FBXL8, SLC35E2B, HMSD, EPB41L2, PPFIBP2, COX18, NEK6, PAN2, REL, TYK2, PARVB, OPA3, ASH1L,
AIM2, ISY1-RAB43, ISY1, PNO1, RHBDD3, EWSR1, SMG7, CBLL1, FAM167A, IDH3B, SLC35B1, PDGFRA, ICAM1, NRAS, POLR1F, ACTR3, YY1AP1, CCDC102A, RPN2, MROH8, UBE3B, SGO1, SMG8, NDE1, MARF1,
GHDC, TICAM1, IL22RA2, ANKRD33B, POLR2J3, ATG16L2, MED6, TAF4B, CCDC107, TOMM22, MAP3K2, VMA12, POLDIP2, UBE2D3, H4C12, RELB, NOS1AP, TSPAN19, MNT, LRRIQ1, SAP30BP, RECQL5, U2SURP, CCDC28B, DUSP22,
CCDC59, MICOS10-NBL1, MICOS10, PCNX3, SYNPO, JAK3, NXT1, PROSER1, NHLRC3, ITIH1, FLCN, PTK6, BIRC2, SETD1A, GATB, ELL2, MYO1C, TANK, ZNF165, KBTBD2, PCDH1, HTRA2, NIBAN1, HIKESHI, SF3B1,
ZFP36L1, CUL2, SPNS1, GPR68, APOBEC4, PRPF40A, ARL6IP6, COPS4, HAGH, FAHD1, FLOT1, QTRT2, CCDC191, TRMT1, LPXN, ERAL1, NDUFS7, VPS50, HEPACAM2, DRAP1, C11orf68, MAP3K8, LY96, CBY2, PBRM1,
GNL3, PSMC3IP, SUMF1, RPL22, ZBTB25, ZBTB1, TAF10, TYW3, NSUN6, CRYZ, ARL5B, STX11, MRPS23, TCEA2, HIP1, MSRB1, FEM1A, ZNF605, SEC23B, DNAJC10, TRAF3, LRCH3, PHLDA1, TMEM242, SYTL3,
NFKBID, NR6A1, IL4R, SEC24A, KSR1, CCDC124, RELA, USP37, CNOT9, VIM, EMX1, ZDHHC6, VTI1A, CSNK1G2, RAB21, BPHL, ZBTB45, ANKRD13A, WDR5, TICAM2, GINS1, ITPRIP, CD40, TTC31, CCDC142,
NOC3L, POC5, SMG6, RPS27A, EIF1AD, CLHC1, BANF1, RPP14, HTD2, CBLB, NEURL2, CTSA, NDUFB3, HYCC2, BMF, SLC25A25, NAIF1, RWDD1, ATR, NFE2L2, CLEC7A, RBBP5, MRPS15, VPS33A, TCAF2,
FAM110A, S100A13, GTF3C5, CHTOP, ANKRD65, WDR11, RIPOR2, ZFAND3, SLC35E2A, NCOR2, CDC37, EEF2K, EFEMP2, DUSP2, IKZF3, ZFYVE26, MEMO1, THAP3, C12orf57, COMMD3-BMI1, COMMD3, RARG, UQCRC2, SUPV3L1, RPL26,
TNFAIP2, TRMO, CNOT10, ATP5MC1, CD83, PUS10, PEX13, ARL6IP5, ZNF628, ZNF581, MED24, BNIP1, YME1L1, HLA-A, CMSS1, MAP4, FOXP4, RPTOR, IRF1, DNAJB12, CYREN, ARFGAP2, PSMB7, MRPL48, RWDD2B,
TSR1, SGSM2, PAK4, GPATCH3, DBP, TNFRSF4, IL23R, B2M, TMEM229B, TRUB2, COQ4, MTMR4, ELP5, CTDNEP1, ARMC1, OAS3, OGA, CACTIN, NFKBIE, TP53BP2, METTL1, EEF1AKMT3, CFLAR, ATAD2B, RND1,
ANXA6, HEXA, TMEM63B, MRPL14, MAK, TMTC2, ZBED5, GRK3, CAVIN3, ATF6, C2CD2, CCDC57, WASHC2A, METTL2B, SYNGR2, LGALS3, PTP4A2, CGAS, SORL1, BLOC1S1, NR1D2, NKIRAS1, WDR43, DZIP3, CIP2A,
C8orf33, PDE6D, IL27RA, BAZ2A, ATXN2L, MRPS33, INKA2, DDX20, VCAM1, GORAB, ACKR3, CNOT1, PRSS2, INO80, URM1, SZRD1, ASXL1, MRM3, GLOD4, TMEM14C, ZPBP2, RTTN, ALG6, MTBP, MRPL13,
HNRNPL, NDUFS3, KBTBD4, ZFHX2, NCOA7, FBRS, OXTR, LMAN2, RRP15, BAIAP2L2, VPS72, RASGRF1, ZNF383, MRPL39, CFAP298-TCP10L, CFAP298, NOL4L, DARS1, WDR38, FRMD4A, NOC2L, DIABLO, TJAP1, MRPL54, APBA3,
NUP107, FILIP1, POLR1H, CCDC93, DPH1, GALNT4, GGA1, WASHC2C, TIMM9, KIAA0586, C2CD4D, SETD5, LOC114841035, FKBP2, RBIS, PIH1D2, NKAPD1, FBXO48, APLF, HLA-B, TRAF1, IPO11, LIMD2, CWF19L1, TMEM208,
THOC1, FBXL9P, CLPTM1, UQCC1, ROBO1, TGIF2-RAB5IF, TGIF2, HROB, DRAM1, WBP1, EIF3F, IL6ST, TIMM17A, XAB2, KRR1, NDUFB1, CPSF2, LILRB1, RBMS3, ZC3HC1, YARS1, S100PBP, VIRMA, CXCR4, TEX2,
ZNF687, ZMPSTE24, SPATC1L, INIP, ILF3, SERF1B, SERF1A, ATXN1L, SLC12A2, POLR3F, NEK8, DZANK1, RPS6KA1, WASHC3, LATS1, ZFP36L2, COMMD4, MRPS35, CRYBB2, SHISA5, PSD, PDXDC1, FBXL15, GSTO2, PHF5A,
ACO2, SLC44A1, DUT, SCRIB, PSMC3, TRPV3, RBM19, MTIF2, CDKAL1, BRAF, MCFD2, ZCCHC4, HERPUD1, PRR14, ITGB3BP, EFCAB7, EBI3, PRRC2C, TRAPPC9, EIF4G2, KAT5, CEP63, ANAPC13, UBE2I, IFT52,
IKBKE, BABAM1, PRPF39, PRRT3, SLC9A8, RIOK1, CAGE1, SPIB, MRPL53, HEY1, VPS11, TMBIM1, BAZ1A, TIMM22, NRARP, GTF2H4, IFNAR1, USP36, ZNF33A, PPIL4, LSR, ZC3H12C, SNX16, FCSK, CABLES2,
RBM42, ELMO2, EIF4A2, LSG1, PARP15, PSMA1, SNUPN, WDR83, RNPS1, EIF3B, LYST, KANSL3, NOP53, LRRC8A, KYAT1, TARDBP, DSCAML1, DNTTIP2, ABCD2, GEMIN7, PSMA4, ADAM8, CCR7, LIMS1, SURF6,
FAM162A, MIX23, MCOLN1, UBQLN1, AFTPH, SYNE3, SUN2, RNF213, ALG1, CIDEC, METTL21A, TIMM21, FBXO15, ZBTB4, POLR2A, PLA2G4C, CRBN, ZZZ3, POC1A, NOCT, NOP16, HIGD2A, NRXN2, SSBP1, CNPY3,
TFPT, PUM3, PRPF31, NECAP2, NCAPH2, LMF2, ITPKC, ESPL1, COQ8B, ECT2, EMC4, CCNL1, INTS10, PARK7, ELF3, KNTC1, LANCL2, CLTC, TTC21B, SMAD7, SIDT2, NOL8, HIVEP1, CENPP, CD70,
CCL3, TMPO, FBXO46, PTGER4, RAP2A, CYP20A1, TPST1, RFXANK, BORCS8, ZNF17, SSNA1, ANAPC2, ATG101, PRLR, CAPNS1, TMEM101, TNPO3, ZDHHC13, ATG14, SPAG1, RCAN1, RIMOC1, ARID5A, MYB, SLC25A23,
SEC14L1, APOLD1, ELMOD1, ZNF491, TSFM, MKNK2, LENG9, COMMD9, TNFSF13B, SYT5, EIF3H, SCLT1, PRKDC, MCM4, C4orf33, BRIX1, TRMT61B, KLHDC10, SQLE, PBX2, NUP155, LIN52, COQ10B, ALDH6A1, GATAD2B,
CENPE, C19orf53, AURKAIP1, PSMD3, GINS3, ING4, ORAI1, NOD2, MED23, COA6, ATF7-NPFF, ATF7, SREBF2, MED4, EFTUD2, DNAAF19, MAP3K7, POFUT3, UPK3BL2, TLNRD1, PIGO, SH3PXD2A, PGD, MAP3K5, PSME3,
PFN1, EIF3E, PRRT2, ALKBH3, TSPAN4, ABCF1, SIRT4, UBB, EED, ZNF2, PLGRKT, TMED2, MRPL44, SIRT6, RGL2, ANKRD24, TAPBPL, CUEDC1, PLEKHB2, OSM, EXD1, CHP1, PDZD2, HEXIM1, ZNF335,
MGRN1, CNR1, WDR74, DOHH, DDX23, TOB2, SNRPC, ANXA4, TESC, DTNA, TSC22D4, TSG101, UPF2, GPR55, ANP32E, TOP3A, SMCR8, OPTN, CCDC3, RAD52, SLC37A1, CYTH1, SIRAL2, HAX1, OASL,
NSA2, GFM2, RGPD8, RGPD6, RGPD5, DLG4, MRPL21, IGHMBP2, CDC23, SLC22A23, TAGLN2, CYB561, UBC, ATF3, TMEM245, RANBP6, STX16, RPS12, MRTO4, EMC1, SRRT, TSLIG2, NMT1, DCAKD, TET3,
HSPA1L, HSPA1A, C19orf48P, CD48, SLC3A2, MTRNR2L9, BTN2A2, GALE, OAZ3, MRPL9, BCL9, GDAP1, RAVER1, HILPDA, KPTN, COX16, TEDC1, SLFN13, VANGL2, SLC25A12, MTX1, MYL12A, SLC15A3, SEPTIN8, ARHGAP45,
FAN1, CARMIL2, SHF, SMPD4, MZT2B, EHD1, PIGV, DBF4B, SMIM38, PES1, NUDT5, HNRNPU, GOLGA3, CDC123, CFAP418, PRKCSH, ODAD3, VPS52, RPS18, NUP214, COXFA4, LSM5, ZNF219, UBE3C, ST6GALNAC6,
SLC25A51, GALNT18, EFCAB14, FBXO8, CEP44, TMEM41A, DOK4, DMAC2, STX18, TNFSF14, MMP25, IRF5, LTB, KCNIP4, CCDC106, KDM4D, CWC15, PIK3C3, ATP8A1, SETD3, CCNK, H2BC5, UBXN1, FOXJ3, CDK11B,
ARHGAP21, TSN, TOMM6, VPS28, CYBA, NPM3, FAM234A, UMPS, DNAJC30, BUD23, RHEBL1, LYSMD2, BCL3, BAIAP2L1, TMEM126A, ARSG, ZMAT3, POLE3, C9orf43, THUMPD1, TRIAP1, DUS2, DDX28, ADARB2, ZNF3,
CCDC88B, VTA1, NMBR, RMND1, NUDT9, DCPH1, UROD, PEX5, HECTD3, KDM8, SF3B2, CHMP7, ZNF524, HSPB1, FIZ1, UBIAD1, TAF13, NUP58, NOL12, ZCCHC8, ZC3H12D, TIGD5, MRPS18C, MGAT1, HELQ,
EEF1D, HMGB2, COL6A1, ZNF24, TMEM167B, MRPS22, CCAR2, GBP4, XPO1, PMVK, CCDC174, ETV6, RDH14, SYS1, TMEM37, MEPCE, IL17RD, ALOX5AP, VARS2, TMX2, MED19, CLK4, TMEM14B, TESK2, DDX47
